# head (part 1 of 3)

Organism: Homo sapiens
Source: TISSUES (Jensen lab), knowledge channel; confidence from 1 to 5
Aspect: BrendaTissueOBO

The upper or anterior division of the animal body that contains the brain, the chief sense organs, and the mouth.

Genes annotated directly: confidence 4, UniProtKB-RC (9328):
61E3.4.4-001, A1A525_HUMAN, A2ABN6_HUMAN, A4GALT, A8K613_HUMAN, A8K854_HUMAN, AACS, AADAT, AAGAB, AAK1, AAMDC, AAMP, AANAT, AARS2, AARSD1, AASDH, AASDHPPT, ABAT, ABCA12, ABCA13, ABCA2, ABCA3, ABCA4, ABCA5, ABCA8,
ABCB1, ABCB10, ABCB6, ABCB8, ABCB9, ABCC1, ABCC4, ABCC5, ABCC8, ABCD1, ABCD2, ABCD3, ABCD4, ABCF3, ABCG1, ABCG2, ABCG4, ABHD1, ABHD12, ABHD13, ABHD14A, ABHD17A, ABHD17B, ABHD3, ABHD5,
ABHD6, ABHD8, ABI1, ABI2, ABL1, ABL2, ABLIM1, ABLIM2, ABLIM3, ABR, ABRAXAS2, ABTB2, ABTB3, ACACA, ACAD10, ACAD11, ACAD8, ACADL, ACADM, ACADS, ACADVL, ACAP2, ACAP3, ACAT1, ACAT2,
ACBD3, ACBD4, ACBD7, ACE, ACE2, ACER3, ACES_HUMAN, ACIN1, ACLY, ACO2, ACOT11, ACOT13, ACOT2, ACOT4, ACOT7, ACOT8, ACOT9, ACOX1, ACP1, ACP2, ACP5, ACP6, ACP7, ACSBG1, ACSF2,
ACSF3, ACSL4, ACSL6, ACSM5, ACSS1, ACSS2, ACTB, ACTG1, ACTL6A, ACTL6B, ACTL7B, ACTL8, ACTN1, ACTN2, ACTR10, ACTR1A, ACTR1B, ACTR2, ACTR3, ACTR3B, ACTR5, ACTR6, ACTR8, ACTRT3, ACVR1B,
ACVR2A, ACVR2B, ACVRL1, ACY1, ADA, ADA2, ADAD1, ADAD2, ADAM11, ADAM15, ADAM22, ADAM23, ADAM28, ADAMTS1, ADAMTS13, ADAMTS16, ADAMTS18, ADAMTS3, ADAMTS4, ADAMTS5, ADAMTS6, ADAMTS9, ADAMTSL2, ADAMTSL3, ADAMTSL5,
ADAR, ADARB1, ADARB2, ADAT1, ADCK5, ADCY1, ADCY2, ADCY3, ADCY4, ADCY6, ADCY8, ADCY9, ADCYAP1, ADCYAP1R1, ADD1, ADD2, ADGRA1, ADGRA2, ADGRA3, ADGRB1, ADGRB2, ADGRB3, ADGRD1, ADGRF1, ADGRF3,
ADGRF4, ADGRF5, ADGRG1, ADGRG4, ADGRL1, ADGRL2, ADGRL3, ADGRV1, ADH1A, ADH1B, ADH4, ADHFE1, ADI1, ADIPOR2, ADM, ADM2, ADNP, ADNP2, ADO, ADORA1, ADORA2A, ADORA2B, ADORA3, ADPGK, ADPRH,
ADRA1A, ADRA1B, ADRA1D, ADRA2C, ADRB2, ADRM1, ADSL, ADSS2, AEBP1, AEBP2, AFAP1, AFAP1L2, AFDN, AFF2, AFF4, AFG1L, AFG2A, AFG3L2, AFMID, AFP, AFTPH, AGAP1, AGAP3, AGAP5, AGBL4,
AGFG2, AGL, AGMO, AGO2, AGO4, AGPAT3, AGPAT4, AGPAT5, AGPS, AGRN, AGT, AGTPBP1, AGTR1, AGTRAP, AHCYL1, AHCYL2, AHDC1, AHNAK2, AHRR, AHSA1, AHSA2P, AHSG, AIDA, AIF1L, AIFM1,
AIFM2, AIFM3, AIM2, AIP, AIPL1, AJAP1, AK1, AK2, AK4, AK5, AK8, AK9, AKAIN1, AKAP1, AKAP10, AKAP11, AKAP12, AKAP13, AKAP6, AKAP7, AKAP8, AKAP8L, AKAP9, AKIRIN2, AKNA,
AKNAD1, AKR1B1, AKR1B15, AKR7A2, AKT3, ALAD, ALB, ALCAM, ALDH18A1, ALDH1A1, ALDH1A3, ALDH1B1, ALDH1L1, ALDH2, ALDH3A1, ALDH3B2, ALDH4A1, ALDH5A1, ALDH6A1, ALDH7A1, ALDH9A1, ALDOA, ALDOC, ALG1, ALG10,
ALG11, ALG12, ALG1L1P, ALG3, ALG6, ALK, ALKBH4, ALKBH5, ALKBH8, ALLC, ALMS1, ALOX12B, ALOX15, ALOX5, ALOXE3, ALPK1, ALPK3, ALPL, ALS2CL, ALX1, ALX3, ALX4, AMACR, AMBN, AMBRA1,
AMDHD2, AMER2, AMER3, AMH, AMIGO1, AMOT, AMOTL1, AMOTL2, AMPD1, AMPD2, AMPD3, AMPH, AMT, AMY2B, AMZ1, AMZ2, ANAPC10, ANAPC11, ANAPC15, ANAPC2, ANAPC4, ANAPC5, ANGEL1, ANGPT2, ANGPTL5,
ANGPTL7, ANK1, ANK2, ANK3, ANKDD1A, ANKFY1, ANKH, ANKHD1, ANKIB1, ANKLE2, ANKMY1, ANKMY2, ANKRD10, ANKRD12, ANKRD13C, ANKRD13D, ANKRD17, ANKRD24, ANKRD26, ANKRD28, ANKRD33, ANKRD34A, ANKRD34B, ANKRD37, ANKRD50,
ANKRD54, ANKRD6, ANKRD7, ANKS1B, ANKS6, ANKZF1, ANO10, ANO2, ANO3, ANO4, ANO8, ANO9, ANOS1, ANP32A, ANP32E, ANTKMT, ANTXR1, ANTXR2, ANXA4, ANXA6, AOC2, AOPEP, AP1AR, AP1B1, AP1G1,
AP1S1, AP1S2, AP1S3, AP2A2, AP2B1, AP2M1, AP2S1, AP3B2, AP3D1, AP3M1, AP3M2, AP3S1, AP3S2, AP4B1, AP4M1, AP4S1, AP5B1, AP5M1, AP5Z1, APAF1, APBA2, APBA3, APBB1, APBB2, APBB3,
APC, APC2, APEX1, APH1B, API5, APIP, APLN, APLNR, APLP1, APLP2, APOA1, APOA4, APOBEC3A, APOBEC3H, APOD, APOE, APOL2, APOLD1, APOO, APP, APRG1, APTX, AQP1, AQP11, AQP4,
AQR, AR, ARAP1, ARAP2, ARAP3, ARB2A, ARCN1, AREG, AREL1, ARF1, ARF3, ARF4, ARF5, ARF6, ARFGAP1, ARFGAP2, ARFGEF1, ARFGEF2, ARFGEF3, ARFIP1, ARFRP1, ARG2, ARHGAP11A, ARHGAP17, ARHGAP19,
ARHGAP20, ARHGAP21, ARHGAP22, ARHGAP23, ARHGAP24, ARHGAP26, ARHGAP28, ARHGAP29, ARHGAP31, ARHGAP32, ARHGAP33, ARHGAP35, ARHGAP36, ARHGAP39, ARHGAP44, ARHGAP45, ARHGAP5, ARHGDIA, ARHGDIB, ARHGDIG, ARHGEF10, ARHGEF10L, ARHGEF11, ARHGEF12, ARHGEF15,
ARHGEF17, ARHGEF18, ARHGEF19, ARHGEF2, ARHGEF25, ARHGEF26, ARHGEF28, ARHGEF3, ARHGEF33, ARHGEF37, ARHGEF4, ARHGEF6, ARHGEF7, ARHGEF9, ARID1A, ARID1B, ARID2, ARID3B, ARID4B, ARID5B, ARIH1, ARIH2, ARK2C, ARL1, ARL10,
ARL11, ARL13B, ARL16, ARL17A, ARL17B, ARL2, ARL2BP, ARL3, ARL4A, ARL4C, ARL4D, ARL5A, ARL6IP4, ARL6IP5, ARL6IP6, ARL8A, ARL8B, ARMC10, ARMC3, ARMC6, ARMC9, ARMCX2, ARMCX3, ARMCX4, ARMS2,
ARNT, ARNT2, ARPC2, ARPC3, ARPC4, ARPC4-TTLL3, ARPC5L, ARPIN, ARPIN-AP3S2, ARPP19, ARPP21, ARR3, ARRB1, ARRB2, ARRDC2, ARRDC3, ARSB, ARSF, ARSG, ARSK, ART4, ARTN, ARV1, ASAH1, ASAP1,
ASAP2, ASAP3, ASB1, ASB12, ASB15, ASB16, ASB18, ASB3, ASB6, ASB7, ASB8, ASB9, ASCC1, ASCL1, ASF1A, ASH1L, ASH2L, ASIC1, ASIC2, ASIC3, ASIC4, ASL, ASMT, ASMTL, ASPA,
ASPDH, ASPH, ASPHD1, ASPHD2, ASPM, ASPNAT, ASPSCR1, ASRGL1, ASTE1, ASTN1, ASTN2, ASXL1, ASXL2, ASXL3, ATAD1, ATAD2, ATAD2B, ATAD3A, ATAD3B, ATAD3C, ATCAY, ATF2, ATF3, ATF5, ATF7,
ATF7IP, ATG101, ATG12, ATG13, ATG14, ATG16L1, ATG16L2, ATG2A, ATG3, ATG4B, ATG4C, ATG5, ATG7, ATG9A, ATIC, ATL1, ATL2, ATL3, ATM, ATMIN, ATN1, ATOH7, ATOH8, ATOSB, ATP10A,
ATP10B, ATP10D, ATP11A, ATP11B, ATP11C, ATP12A, ATP13A1, ATP13A2, ATP13A4, ATP13A5, ATP1A1, ATP1A2, ATP1A3, ATP1B1, ATP1B2, ATP1B3, ATP2A1, ATP2A2, ATP2B1, ATP2B2, ATP2B4, ATP2C1, ATP2C2, ATP4A, ATP5F1A,
ATP5F1B, ATP5F1D, ATP5F1E, ATP5MC1, ATP5MC3, ATP5ME, ATP5MG, ATP5PB, ATP5PD, ATP5PF, ATP5PO, ATP6AP1, ATP6AP1L, ATP6AP2, ATP6V0A1, ATP6V0A2, ATP6V0C, ATP6V0D1, ATP6V0E2, ATP6V1A, ATP6V1B2, ATP6V1C1, ATP6V1C2, ATP6V1D, ATP6V1E1,
ATP6V1E2, ATP6V1F, ATP6V1H, ATP7B, ATP8A1, ATP8A2, ATP8B2, ATP8B3, ATP8B4, ATP9A, ATP9B, ATPAF1, ATR, ATRAID, ATRIP, ATRN, ATRNL1, ATRX, ATXN1, ATXN10, ATXN2L, ATXN3, ATXN7L3, AUNIP, AUP1,
AURKC, AUTS2, AVIL, AVPI1, AVPR2, AXIN2, AZIN1, AZIN2, B2M, B2R5R8_HUMAN, B2RA73_HUMAN, B3GALNT2, B3GALT2, B3GALT6, B3GAT1, B3GAT2, B3GAT3, B3GNT2, B3GNT4, B3GNT5, B4DF76_HUMAN, B4DIM8_HUMAN, B4DKV0_HUMAN, B4DLE8_HUMAN, B4DMQ9_HUMAN,
B4E0Y9_HUMAN, B4GALNT1, B4GALNT3, B4GALNT4, B4GALT3, B4GALT5, B4GALT6, B5MC82_HUMAN, B7Z8C9_HUMAN, B7Z8R9_HUMAN, BAALC, BABAM1, BACC1, BACE1, BACH2, BAG3, BAG4, BAG5, BAHD1, BAIAP2, BAIAP2L2, BAIAP3, BAK1, BAMBI, BANF1,
BANK1, BAP1, BARD1, BARHL1, BARX1, BASP1, BAX, BAZ2A, BAZ2B, BBIP1, BBOF1, BBOX1, BBS10, BBS12, BBS7, BBS9, BCAM, BCAN, BCAR1, BCAS1, BCAS2, BCAS3, BCAT1, BCAT2, BCCIP,
BCHE, BCKDHB, BCL10, BCL11A, BCL2L10, BCL2L11, BCL2L13, BCL2L2, BCL2L2-PABPN1, BCL7A, BCL7C, BCL9L, BCLAF1, BCLAF3, BCO1, BCO2, BCOR, BCORL1, BCR, BCS1L, BDH2, BDNF, BDP1, BECN1, BEGAIN,
BEND6, BEND7, BEST1, BEST3, BET1, BEX1, BEX3, BEX5, BFSP1, BFSP2, BGN, BICD1, BICD2, BID, BIN1, BIRC6, BIRC8, BIVM, BKGD, BLCAP, BLMH, BLOC1S1, BLOC1S3, BLOC1S5, BLOC1S6,
BLTP1, BLTP2, BLVRA, BLVRB, BMAL1, BMAL2, BMP1, BMP10, BMP2K, BMP7, BMP8B, BMPER, BMPR1B, BMPR2, BNIP2, BNIP3, BNIP3L, BOC, BOD1L1, BOLA2, BOLA2B, BOLL, BOP1, BORCS8, BORCS8-MEF2B,
BPIFA2, BPIFB1, BPIFB2, BPIFB3, BPIFB4, BPTF, BRAF, BRAP, BRCC3, BRD7, BRD8, BRD9, BRDT, BRF1, BRF2, BRI3, BRICD5, BRINP1, BRINP2, BRINP3, BRIX1, BRK1, BROX, BRPF1, BRPF3,
BRSK1, BRSK2, BSCL2, BSG, BSN, BST1, BTBD1, BTBD10, BTBD2, BTBD3, BTBD6, BTBD7, BTBD9, BTD, BTG1, BTN2A1, BTN2A2, BTN3A1, BTN3A2, BTRC, BUB1B, BUB3, BUD13, BZW1, C11orf68,
C11orf87, C12orf57, C14orf119, C14orf132, C14orf180, C15orf61, C15orf62, C17orf67, C19orf12, C19orf47, C1D, C1GALT1C1, C1orf115, C1orf174, C1orf35, C1orf52, C1QB, C1QC, C1QTNF2, C1QTNF3, C1QTNF4, C1QTNF5, C1QTNF8, C1QTNF9, C1QTNF9B,
C20orf141, C2CD2, C2CD2L, C2CD3, C2CD4C, C2CD4D, C2CD5, C2orf15, C3orf18, C3orf80, C4A, C5AR1, C5AR2, C6orf120, C6ORF50, C6orf62, C9orf72, CA10, CA11, CA12, CA13, CA4, CA8, CAAP1, CAB39,
CABIN1, CABLES1, CABLES2, CABP1, CABP2, CABP4, CABP5, CABP7, CABS1, CABYR, CACFD1, CACHD1, CACNA1A, CACNA1B, CACNA1C, CACNA1E, CACNA1F, CACNA1G, CACNA1I, CACNA2D1, CACNA2D2, CACNA2D3, CACNA2D4, CACNB1, CACNB2,
CACNB3, CACNB4, CACNG2, CACNG3, CACNG4, CACNG5, CACNG6, CACNG7, CACNG8, CACYBP, CAD, CADM1, CADM2, CADM3, CADM4, CADPS, CADPS2, CALB1, CALB2, CALCB, CALCOCO1, CALCOCO2, CALCR, CALCRL, CALD1,
CALHM1, CALHM2, CALM1, CALM2, CALM3, CALN1, CALR, CALU, CALY, CAMK2A, CAMK2B, CAMK2D, CAMK2G, CAMK2N2, CAMK4, CAMKK1, CAMKK2, CAMKMT, CAMKV, CAMLG, CAMSAP1, CAMSAP2, CAMSAP3, CAMTA1, CAMTA2,
CAND1, CAND2, CANT1, CANX, CAP1, CAP2, CAPN10, CAPN11, CAPN12, CAPN15, CAPN5, CAPRIN1, CAPRIN2, CAPS, CAPS2, CAPZA2, CAPZB, CARD8, CARHSP1, CARM1, CARMIL3, CARNS1, CARS1, CARTPT, CASD1,
CASK, CASKIN1, CASKIN2, CASP10, CASP14, CASP2, CASP3, CASP9, CASQ2, CASR, CAST, CAT, CATIP, CATSPER2, CATSPER3, CATSPERQ, CAV1, CBARP, CBFA2T2, CBFA2T3, CBFB, CBLN1, CBLN2, CBLN4, CBR1,
CBR3, CBS, CBX1, CBX3, CBX4, CBY1, CC2D1A, CC2D1B, CC2D2A, CCAR1, CCAR2, CCBE1, CCDC106, CCDC116, CCDC120, CCDC126, CCDC136, CCDC14, CCDC167, CCDC174, CCDC180, CCDC184, CCDC3, CCDC30, CCDC40,
CCDC6, CCDC62, CCDC66, CCDC77, CCDC78, CCDC8, CCDC80, CCDC88A, CCDC88B, CCDC89, CCDC92, CCKAR, CCKBR, CCL1, CCL13, CCL15, CCL15-CCL14, CCL3L1, CCL3L3, CCL4L1, CCL4L2, CCL5, CCM2, CCN3, CCN5,
CCNA1, CCNA2, CCNB1IP1, CCNB2, CCND1, CCNDBP1, CCNF, CCNG1, CCNG2, CCNH, CCNI, CCNJ, CCNJL, CCNK, CCNL1, CCNL2, CCNO, CCNT2, CCNY, CCP110, CCPG1, CCR7, CCRL2, CCS, CCSAP,
CCSER2, CCT2, CCT3, CCT4, CCT5, CCT6A, CCT7, CCT8, CCT8L2, CCZ1, CCZ1B, CD14, CD164, CD200, CD226, CD248, CD2BP2, CD320, CD4, CD44, CD46, CD47, CD55, CD80, CD81,
CD83, CD84, CD86, CD99, CD99L2, CDADC1, CDC14A, CDC16, CDC23, CDC25B, CDC26, CDC34, CDC40, CDC42, CDC42BPA, CDC42EP2, CDC42EP3, CDC42EP4, CDC42SE2, CDC45, CDC50A, CDC50B, CDC5L, CDC6, CDC73,
CDCA3, CDCA7L, CDCP2, CDH1, CDH11, CDH12, CDH13, CDH17, CDH18, CDH2, CDH22, CDH23, CDH3, CDH4, CDH5, CDH6, CDH8, CDHR1, CDIP1, CDK10, CDK12, CDK13, CDK14, CDK15, CDK16,
CDK17, CDK18, CDK19, CDK3, CDK5, CDK5R1, CDK5R2, CDK5RAP2, CDK5RAP3, CDK6, CDKL1, CDKL2, CDKN1A, CDKN2C, CDO1, CDON, CDR2, CDS1, CDS2, CDT1, CDYL, CEACAM6, CEBPD, CEBPE, CECR2,
CELA1, CELF1, CELF2, CELF3, CELF4, CELF5, CELF6, CELSR2, CELSR3, CEMIP, CEMIP2, CEMP1, CEND1, CENPE, CENPK, CENPL, CENPM, CENPN, CENPP, CENPT, CEP104, CEP120, CEP126, CEP131, CEP135,
CEP152, CEP162, CEP164, CEP170, CEP170B, CEP19, CEP290, CEP295, CEP43, CEP44, CEP68, CEP72, CEP76, CEP89, CEP95, CERCAM, CERK, CERKL, CERS1, CERS5, CES1, CES2, CES3, CES4A, CES5A,
CETN2, CFAP184, CFAP20, CFAP221, CFAP263, CFAP418, CFAP45, CFAP47, CFAP52, CFAP65, CFAP74, CFAP91, CFAP95, CFC1, CFC1B, CFDP1, CFL1, CFLAR, CGA, CGAS, CGB3, CGB5, CGB7, CGB8, CGN,
CGNL1, CGREF1, CGRRF1, CHAC2, CHAD, CHADL, CHAF1A, CHAMP1, CHCHD10, CHCHD2, CHCHD7, CHD1, CHD1L, CHD5, CHD6, CHD7, CHD8, CHD9, CHEK1, CHGA, CHGB, CHI3L1, CHI3L2, CHIC1, CHIC2,
CHID1, CHKB, CHL1, CHM, CHML, CHMP2B, CHMP3, CHMP4A, CHMP4B, CHMP5, CHN1, CHN2, CHODL, CHORDC1, CHP1, CHP2, CHPF, CHPF2, CHPT1, CHRDL1, CHRFAM7A, CHRM1, CHRM2, CHRM3, CHRM4,
CHRM5, CHRNA1, CHRNA10, CHRNA2, CHRNA3, CHRNA4, CHRNA5, CHRNA6, CHRNA7, CHRNB1, CHRNB2, CHRNB3, CHRNG, CHST1, CHST10, CHST11, CHST12, CHST15, CHST2, CHST3, CHST4, CHST5, CHST7, CHST8, CHSY1,
CHTF18, CHTOP, CHURC1, CHURC1-FNTB, CIAO2A, CIAO2B, CIAO3, CIAPIN1, CIB1, CIB2, CIC, CIDEA, CIDEC, CILP2, CIMAP3, CIMIP2A, CINP, CIP2A, CIPC, CIRBP, CIRSR, CISD1, CISD2, CISD3, CIT,
CITED1, CKB, CKM, CKMT1A, CKMT1B, CKMT2, CKS1B, CLASP1, CLASP2, CLCA2, CLCA4, CLCC1, CLCN2, CLCN3, CLCN4, CLCN6, CLCN7, CLDN12, CLDN17, CLDN2, CLDN5, CLDN9, CLDND1, CLEC10A, CLEC14A,
CLEC16A, CLEC18A, CLEC18B, CLEC1A, CLEC4F, CLEC4M, CLECL1, CLIC3, CLIC6, CLIP3, CLK1, CLMN, CLN3, CLN5, CLNK, CLNS1A, CLOCK, CLP1, CLPTM1, CLPX, CLRN1, CLSTN1, CLSTN2, CLSTN3, CLTA,
CLTB, CLTCL1, CLU, CLUH, CLUL1, CLVS1, CLVS2, CLXN, CLYBL, CMC4, CMIP, CMKLR2, CMPK1, CMSS1, CMTM3, CMTM5, CMTM8, CMTR1, CNBP, CNDP1, CNDP2, CNEP1R1, CNFN, CNGA1, CNGA4,
CNGB1, CNGB3, CNIH4, CNKSR2, CNKSR3, CNMD, CNN1, CNN3, CNNM1, CNNM3, CNNM4, CNOT1, CNOT11, CNOT12, CNOT6, CNOT8, CNOT9, CNP, CNPY2, CNPY3, CNPY4, CNR1, CNR2, CNRIP1, CNST,
CNTF, CNTFR, CNTN1, CNTN2, CNTN3, CNTN5, CNTN6, CNTNAP2, CNTNAP3, CNTNAP4, CNTNAP5, CNTROB, COA4, COBL, COBLL1, COCH, COG1, COG2, COG3, COG4, COG5, COG6, COG7, COIL, COL12A1,
COL1A1, COL20A1, COL21A1, COL22A1, COL23A1, COL24A1, COL27A1, COL4A1, COL4A2, COL4A4, COL4A6, COL5A2, COL9A1, COL9A2, COLEC12, COLGALT2, COMMD1, COMMD2, COMMD5, COMMD6, COMMD7, COMMD9, COMT, COMTD1, COP1,
COPB1, COPE, COPG1, COPS2, COPS3, COPS4, COPS5, COPS8, COPZ1, COQ10A, COQ10B, COQ3, COQ5, COQ6, COQ7, CORO1A, CORO1B, CORO2A, CORO2B, CORO6, CORO7, CORO7-PAM16, CORT, COTL1, COX10,
COX11, COX14, COX17, COX18, COX20, COX4I1, COX5A, COX6A1, COX6A2, COX6B1, COX6C, COX7A2, COX7B2, COXFA4, CPA2, CPA6, CPAMD8, CPD, CPE, CPEB1, CPEB3, CPEB4, CPED1, CPLANE1, CPLX1,
CPLX2, CPLX3, CPLX4, CPNE1, CPNE2, CPNE3, CPNE4, CPNE5, CPNE6, CPNE7, CPNE8, CPNE9, CPOX, CPS1, CPSF2, CPSF3, CPSF4, CPSF7, CPT1A, CPT1B, CPT1C, CPXM1, CPXM2, CRABP1, CRABP2,
CRACR2A, CRADD, CRAMP1, CRB1, CRB2, CRB3, CRBN, CRCP, CREB1, CREB3, CREB3L2, CREB3L3, CREBBP, CREBL2, CREBRF, CREBZF, CREG1, CREG2, CRELD1, CRELD2, CREM, CRH, CRHBP, CRHR1, CRHR2,
CRIM1, CRIPT, CRIPTO, CRK, CRMP1, CROCC, CROT, CRTAC1, CRTAP, CRTC1, CRTC2, CRTC3, CRX, CRY1, CRY2, CRYAA, CRYBB1, CRYBB2, CRYBB3, CRYBG2, CRYBG3, CRYGA, CRYGC, CRYGD, CRYGS,
CRYL1, CRYM, CRYZ, CRYZL1, CS, CSAD, CSDC2, CSDE1, CSE1L, CSF1R, CSGALNACT1, CSK, CSKMT, CSMD1, CSMD2, CSMD3, CSN3, CSNK1A1, CSNK1D, CSNK1G1, CSNK1G3, CSPG5, CSPP1, CSRNP2, CSRNP3,
CSRP1, CST3, CST4, CST5, CST9L, CSTA, CSTF2T, CSTPP1, CTBP1, CTBS, CTC1, CTCF, CTDNEP1, CTDSPL, CTDSPL2, CTF1, CTIF, CTNNA1, CTNNA2, CTNNAL1, CTNNB1, CTNNBIP1, CTNND1, CTNND2, CTPS1,
CTSA, CTSB, CTSC, CTSF, CTSH, CTSV, CTTNBP2NL, CTU1, CTU2, CTXN1, CTXN2, CTXN3, CUEDC2, CUL2, CUL3, CUL4B, CUL7, CUL9, CUX1, CUX2, CUZD1, CWC22, CWF19L1, CX3CL1, CX3CR1,
CXCL11, CXCL12, CXCL14, CXCL16, CXCL2, CXCR2, CXCR3, CXCR4, CXXC5, CYB561, CYB561A3, CYB561D1, CYB5D1, CYB5D2, CYB5R5, CYBA, CYBB, CYBC1, CYBRD1, CYC1, CYCS, CYFIP2, CYGB, CYLD, CYP11A1,
CYP17A1, CYP1A1, CYP26B1, CYP27A1, CYP2D6, CYP2E1, CYP2J2, CYP2U1, CYP46A1, CYP4F11, CYP4F2, CYP4F3, CYP4V2, CYP4X1, CYP51A1, CYP7B1, CYRIA, CYRIB, CYSTM1, CYTH1, CYTH2, CYTH3, CYTH4, CYYR1, CZIB,
D2HGDH, DAAM1, DAAM2, DAB1, DAB2IP, DACH1, DACH2, DAD1, DAGLA, DALRD3, DAND5, DAO, DAOA, DAPK1, DAPK3, DAPL1, DARS1, DAZAP2, DBF4, DBH, DBI, DBN1, DBNDD1, DBNDD2, DBNL,
DBP, DBR1, DCAF1, DCAF11, DCAF12, DCAF13, DCAF17, DCAF4, DCAF5, DCAF8, DCAKD, DCBLD1, DCDC1, DCDC2, DCHS1, DCHS2, DCLK1, DCLK2, DCLK3, DCTN1, DCTN3, DCTN4, DCTN6, DCUN1D1, DCUN1D4,
DCX, DDAH1, DDB1, DDB2, DDHD1, DDHD2, DDI2, DDIT4, DDIT4L, DDN, DDO, DDOST, DDRGK1, DDTL, DDX1, DDX10, DDX17, DDX19A, DDX19B, DDX23, DDX25, DDX27, DDX28, DDX3X, DDX3Y,
DDX41, DDX42, DDX46, DDX47, DDX5, DDX50, DDX51, DDX56, DDX59, DDX60, DEAF1, DECR1, DEDD2, DEFA6, DEFB4A, DEFB4B, DEK, DELE1, DENND1A, DENND1B, DENND2A, DENND2B, DENND3, DENND4A, DENND4B,
DENND5A, DENND5B, DENND6A, DEPDC4, DEPDC5, DEPP1, DEPTOR, DERL2, DESI1, DFFA, DFFB, DGAT1, DGCR2, DGCR6, DGCR6L, DGCR8, DGKA, DGKB, DGKD, DGKG, DGKH, DGKI, DGKZ, DGLUCY, DGUOK,
DHCR24, DHCR7, DHFR, DHFR2, DHH, DHPS, DHRS1, DHRS11, DHRS3, DHRS7, DHRS9, DHRSX, DHTKD1, DHX29, DHX30, DHX32, DHX33, DHX35, DHX36, DHX37, DHX38, DHX40, DHX57, DHX9, DIAPH1,
DICER1, DIDO1, DIMT1, DIP2B, DIP2C, DIPK1B, DIPK2A, DIRAS1, DIRAS2, DIS3, DIS3L, DIS3L2, DISC1, DISP2, DISP3, DIXDC1, DKFZP686D09174.1-001, DKFZP761J1410, DKK1, DKK2, DKK3, DLC1, DLD, DLG1, DLG2,
DLG3, DLG4, DLG5, DLGAP1, DLGAP2, DLGAP3, DLGAP4, DLGAP5, DLK2, DLL3, DLL4, DLST, DLX1, DLX2, DLX3, DLX5, DMAC2L, DMAP1, DMBT1, DMD, DMP1, DMPK, DMRT1, DMRTC2, DMTF1,
DMTN, DMXL2, DNAAF1, DNAAF11, DNAAF19, DNAAF3, DNAAF4, DNAAF5, DNAAF6, DNAH1, DNAH10, DNAH11, DNAH2, DNAH5, DNAH6, DNAH7, DNAH9, DNAI2, DNAJA1, DNAJA2, DNAJA3, DNAJA4, DNAJB1, DNAJB2, DNAJB5,
DNAJB7, DNAJB9, DNAJC1, DNAJC10, DNAJC11, DNAJC13, DNAJC14, DNAJC15, DNAJC16, DNAJC17, DNAJC19, DNAJC21, DNAJC22, DNAJC24, DNAJC27, DNAJC4, DNAJC5, DNAJC6, DNAJC7, DNAJC9, DNALI1, DNASE2, DND1, DNER, DNLZ,
DNM1, DNM1L, DNM2, DNM3, DNMBP, DNMT3B, DNPEP, DNTTIP2, DOC2A, DOCK10, DOCK11, DOCK3, DOCK4, DOCK5, DOCK6, DOCK7, DOCK8, DOCK9, DOK1, DOK2, DOK5, DOK7, DOLK, DOLPP1, DOP1A,
DOP1B, DOT1L, DPCD, DPF1, DPF3, DPH1, DPH2, DPH5, DPH6, DPH7, DPM1, DPM2, DPP10, DPP3, DPP6, DPP7, DPPA2, DPT, DPY19L1, DPY19L3, DPY19L4, DPYSL2, DPYSL3, DPYSL4, DPYSL5,
DRAM2, DRAXIN, DRC1, DRC11, DRC3, DRC4, DRC8, DRD1, DRD2, DRD3, DRD4, DRD5, DROSHA, DRP2, DSCAM, DSCAML1, DSCC1, DSEL, DSG3, DSPP, DST, DSTN, DSTYK, DTD1, DTD2,
DTHD1, DTNA, DTNB, DTNBP1, DTX1, DTX2, DTX3, DTX3L, DTX4, DTYMK, DUOXA1, DUS1L, DUS4L, DUSP1, DUSP10, DUSP11, DUSP15, DUSP16, DUSP18, DUSP22, DUSP26, DUSP7, DUSP8, DUT, DVL1,
DVL3, DYM, DYNAP, DYNC1H1, DYNC1I1, DYNC1I2, DYNC1LI1, DYNC2H1, DYNC2I2, DYNC2LI1, DYNLL1, DYNLT1, DYNLT3, DYRK1A, DYRK2, DYRK4, DZANK1, DZIP1, DZIP1L, DZIP3, E2F2, E2F6, E4F1, E5RGE8_HUMAN, E5RJD5_HUMAN,
E7EPS1_HUMAN, E7EQL1_HUMAN, E9PME4_HUMAN, E9PPC7_HUMAN, EAF1, EAPP, EARS2, EBAG9, EBF2, EBF4, EBPL, ECD, ECE1, ECE2, ECEL1, ECH1, ECHDC1, ECHDC2, ECHS1, ECI2, ECM2, ECPAS, ECRG4, ECSCR, ECSIT,
ECT2L, EDA2R, EDAR, EDC3, EDEM3, EDIL3, EDNRA, EDNRB, EED, EEF1A2, EEF1AKMT1, EEF1B2, EEF1D, EEF1E1, EEF1G, EEF2, EEPD1, EFCAB11, EFCAB12, EFCAB14, EFCAB3, EFCAB5, EFCAB6, EFCAB7, EFCC1,
EFEMP2, EFHC1, EFHD1, EFL1, EFNA2, EFNA3, EFNA5, EFNB1, EFNB2, EFNB3, EFR3A, EFS, EFTUD2, EGFL6, EGFL7, EGFLAM, EGLN1, EGLN2, EGR2, EGR3, EHBP1, EHD1, EHD2, EHD3, EHD4,
EHHADH, EHMT1, EIF1, EIF1AX, EIF1B, EIF2A, EIF2AK1, EIF2AK2, EIF2AK3, EIF2AK4, EIF2B1, EIF2B2, EIF2B5, EIF3B, EIF3C, EIF3D, EIF3E, EIF3F, EIF3G, EIF3I, EIF3J, EIF3K, EIF3L, EIF3M, EIF4A2,
EIF4A3, EIF4B, EIF4E, EIF4E3, EIF4EBP1, EIF4ENIF1, EIF4G1, EIF5, EIF5A, EIF5A2, EIF5B, ELAC2, ELAPOR1, ELAPOR2, ELAVL2, ELAVL3, ELAVL4, ELF3, ELFN2, ELK1, ELK3, ELL, ELMO1, ELMO2, ELMO3,
ELMOD1, ELMOD3, ELOA, ELOVL2, ELOVL4, ELOVL5, ELOVL7, ELP1, ELP3, ELP4, ELP5, EMC1, EMC10, EMC3, EMC4, EMC7, EMC8, EMID1, EMILIN1, EML1, EML2, EML4, EML5, EMP1, EMP2,
EMSY, EMX1, EMX2, EN2, ENC1, ENDOG, ENDOU, ENDOV, ENKUR, ENO1, ENO2, ENOPH1, ENOX2, ENPP2, ENPP4, ENPP6, ENSA, ENTPD1, ENTPD2, ENTPD3, ENTPD4, ENTPD5, ENTPD6, ENTPD7, ENTREP1,
ENTREP2, ENTREP3, ENY2, EOGT, EOMES, EP400, EPAS1, EPB41, EPB41L1, EPB41L2, EPB41L3, EPB41L5, EPC1, EPC2, EPG5, EPHA1, EPHA10, EPHA4, EPHA5, EPHA7, EPHA8, EPHB1, EPHB2, EPHB6, EPHX1,
EPHX3, EPHX4, EPM2A, EPM2AIP1, EPN1, EPN2, EPO, EPOR, EPPIN, EPPIN-WFDC6, EPRS1, EPS15L1, EPS8, EPS8L2, ERAL1, ERAP1, ERAS, ERBB2, ERBB3, ERBB4, ERBIN, ERC1, ERC2, ERCC1, ERCC4,
ERCC5, ERCC6L2, ERF, ERG28, ERGIC1, ERGIC3, ERI2, ERI3, ERLEC1, ERLIN1, ERLIN2, ERMARD, ERMN, ERMP1, ERN1, ERO1A, ERO1B, ERP29, ERP44, ERVMER34-1, ESCO1, ESD, ESM1, ESRRG, ESX1,
ESYT1, ESYT2, ESYT3, ETF1, ETFB, ETFBKMT, ETHE1, ETNK1, ETNPPL, ETS2, ETV1, ETV3, ETV3L, ETV4, ETV7, EVA1C, EVC, EVI2A, EVI5, EVI5L, EVL, EVPL, EWSR1, EXD1, EXD2,
EXD3, EXOC2, EXOC3, EXOC4, EXOC5, EXOC6, EXOC6B, EXOC7, EXOC8, EXOG, EXOSC1, EXOSC3, EXOSC6, EXOSC7, EXPH5, EXT1, EXT2, EXTL2, EXTL3, EYA2, EYA3, EYA4, EZH1, EZH2, F11R,
F13A1, F2R, F2RL2, F8, F8A3, F8WBD0_HUMAN, F8WCA3_HUMAN, FAABTP, FAAH, FAAP100, FAAP20, FABP3, FABP5, FABP6, FABP7, FADS1, FADS2, FADS6, FAF1, FAF2, FAIM, FAIM2, FAM107A, FAM107B, FAM110A,
FAM110B, FAM111A, FAM114A1, FAM120A, FAM120B, FAM120C, FAM131B, FAM133B, FAM13A, FAM156A, FAM156B, FAM161A, FAM162A, FAM163A, FAM168B, FAM169A, FAM170A, FAM171A1, FAM171B, FAM174A, FAM174B, FAM184A, FAM185A, FAM186B, FAM187B,
FAM193B, FAM194C, FAM20A, FAM20B, FAM20C, FAM234A, FAM234B, FAM241A, FAM32A, FAM3A, FAM3C, FAM76B, FAM81B, FAM86C1P, FAM89B, FAM8A1, FAM90A1, FAN1, FANCB, FANCE, FANCF, FANCI, FANCL, FANCM, FARP1,
FARP2, FARS2, FARSB, FASN, FASTK, FASTKD1, FASTKD2, FASTKD3, FASTKD4, FASTKD5, FAT2, FAT3, FAT4, FAXC, FAXDC2, FBF1, FBH1, FBLIM1, FBLN1, FBLN7, FBN3, FBRSL1, FBXL15, FBXL16, FBXL2,
FBXL4, FBXL5, FBXL7, FBXO11, FBXO15, FBXO2, FBXO21, FBXO22, FBXO25, FBXO3, FBXO30, FBXO33, FBXO39, FBXO4, FBXO40, FBXO44, FBXO8, FBXO9, FBXW11, FBXW2, FBXW5, FBXW7, FBXW8, FCGRT, FCHO1,
FCHO2, FCSK, FDFT1, FDX2, FDXR, FEM1B, FEM1C, FER, FERMT1, FERRY3, FES, FETUB, FEV, FEZF1, FEZF2, FFAR3, FGA, FGD1, FGD3, FGD5, FGD6, FGF1, FGF10, FGF11, FGF12,
FGF13, FGF14, FGF17, FGF19, FGF20, FGF22, FGF5, FGF7, FGFBP1, FGFBP3, FGFR1, FGFR1OP2, FGFR2, FGFR3, FGFR4, FGFRL1, FGGY, FGR, FH, FHIP1B, FHIT, FHL1, FHOD3, FIBCD1, FIBIN,
FIBP, FICD, FIG4, FIGLA, FIGN, FILIP1, FIP1L1, FITM2, FIZ1, FKBP10, FKBP15, FKBP1B, FKBP5, FKBP7, FKBP8, FKRP, FKTN, FLACC1, FLAD1, FLI1, FLII, FLNB, FLRT1, FLRT2, FLRT3,
FLT3LG, FLVCR2, FLYWCH1, FMC1, FMN1, FMN2, FMNL1, FMNL2, FMNL3, FMO1, FMO3, FMO5, FMOD, FMR1, FN1, FN3K, FN3KRP, FNBP1, FNBP1L, FNBP4, FNDC1, FNDC3A, FNDC5, FNDC7, FNDC9,
FNIP1, FNIP2, FNTA, FNTB, FOCAD, FOLH1, FOLR2, FOSB, FOSL2, FOXD4L1, FOXE1, FOXE3, FOXG1, FOXJ1, FOXJ3, FOXN4, FOXP1, FOXP2, FOXR1, FOXRED1, FOXRED2, FPGT, FRA10AC1, FRAS1, FREM2,
FRMD3, FRMD4A, FRMD4B, FRMD5, FRMD6, FRMPD1, FRMPD2, FRMPD3, FRMPD4, FRS2, FRS3, FRYL, FSAF1, FSCB, FSCN1, FSCN3, FSD1, FSTL1, FSTL4, FSTL5, FTH1, FTL, FTMT, FTO, FTSJ1,
FUBP1, FUBP3, FUCA2, FUNDC1, FUNDC2, FUT1, FUT8, FUT9, FUZ, FXN, FXR2, FXYD1, FXYD6, FYB1, FYRD1, FYTTD1, FZD1, FZD3, FZD5, FZR1, G2E3, G3BP2, G6PC2, G6PC3, GAB1,
GAB2, GAB3, GABARAP, GABARAPL1, GABARAPL2, GABBR2, GABRA1, GABRA2, GABRA3, GABRA4, GABRA5, GABRA6, GABRB1, GABRB2, GABRB3, GABRD, GABRE, GABRG1, GABRG2, GABRG3, GABRR1, GABRR2, GAD1, GADD45B, GADD45G,
GADL1, GAGE2D, GAL, GAL3ST3, GAL3ST4, GALC, GALK1, GALM, GALNT1, GALNT10, GALNT11, GALNT13, GALNT14, GALNT15, GALNT16, GALNT17, GALNT18, GALNT2, GALNT3, GALNT4, GALNT8, GALNT9, GALNTL6, GALR1, GALR2,
GALR3, GAMT, GAN, GANAB, GAP43, GAPDH, GAPT, GAPVD1, GAREM2, GARIN2, GARNL3, GARS1, GART, GAS2, GAS2L1, GAS7, GASK1A, GASK1B, GATA2, GATAD1, GATAD2A, GATAD2B, GATB, GATC, GATD1,
GATD3, GATM, GBA2, GBGT1, GBP3, GBP4, GBP5, GBP6, GBX2, GCA, GCAT, GCC1, GCC2, GCH1, GCLC, GCLM, GCM2, GCN1, GCNA, GCNT2, GCNT3, GDA, GDAP1, GDE1, GDF11,
GDF5, GDF6, GDI1, GDI2, GDNF, GDPD1, GDPD2, GDPD5, GDPGP1, GEM, GEMIN2, GEMIN5, GEMIN8, GEN1, GET3, GFAP, GFI1B, GFM1, GFM2, GFOD1, GFRA1, GFRA2, GFRA3, GGA1, GGA2,
GGA3, GGCX, GGPS1, GGT5, GGTLC1, GH1, GHITM, GHRHR, GHSR, GIGYF2, GIMAP1, GIN1, GINS2, GINS4, GIPC1, GIT1, GJA1, GJA3, GJB1, GJB3, GJB6, GJB7, GJC2, GJC3, GK,
GK2, GK5, GLB1L, GLCE, GLDC, GLE1, GLG1, GLI3, GLIPR1L2, GLIPR2, GLIS2, GLMP, GLO1, GLOD4, GLRA2, GLRA3, GLRB, GLRX, GLS, GLS2, GLT1D1, GLTP, GLUD1, GLUD2, GLUL,
GLYR1, GM2A, GMDS, GMEB2, GMFB, GMFG, GMIP, GMPPB, GMPR2, GNA11, GNA12, GNA13, GNA14, GNAI1, GNAI2, GNAL, GNAO1, GNAQ, GNAS, GNAT1, GNAT2, GNAZ, GNB1, GNB1L, GNB2,
GNB3, GNB4, GNB5, GNE, GNG10, GNG12, GNG13, GNG2, GNG3, GNG4, GNG5, GNG7, GNGT2, GNL3, GNPAT, GNPDA1, GNPDA2, GNPTAB, GNPTG, GNRH1, GNRHR, GOLGA2, GOLGA4, GOLGA7B, GOLGA8A,
GOLGA8B, GOLGB1, GOLM1, GOLPH3, GOLT1B, GON4L, GOPC, GORASP1, GORASP2, GOT1, GOT2, GP1BB, GPAM, GPAT2, GPATCH11, GPATCH3, GPATCH8, GPBP1, GPC1, GPC2, GPC4, GPC5, GPC6, GPCPD1, GPD1L,
GPD2, GPHA2, GPHN, GPI, GPIHBP1, GPKOW, GPLD1, GPM6A, GPM6B, GPN2, GPN3, GPNMB, GPR107, GPR108, GPR12, GPR132, GPR139, GPR143, GPR148, GPR152, GPR153, GPR155, GPR156, GPR158, GPR161,
GPR162, GPR17, GPR173, GPR174, GPR176, GPR179, GPR180, GPR183, GPR21, GPR25, GPR26, GPR27, GPR3, GPR34, GPR35, GPR37, GPR37L1, GPR39, GPR4, GPR50, GPR6, GPR61, GPR62, GPR63, GPR65,
GPR68, GPR75, GPR83, GPR84, GPR85, GPR88, GPRASP1, GPRASP3, GPRC5B, GPRIN1, GPSM1, GPSM2, GPT, GPT2, GPX2, GPX4, GPX7, GPX8, GRAMD1A, GRAMD1B, GRAMD2A, GRAMD2B, GRAMD4, GRAP, GRB10

Identifier: BTO:0000282
Parent terms: part of whole body
Child terms with annotated genes: head muscle (1); brain (8403); meninx (1); ear (17); eye (1229); nose (8); mouth (561); scalp (58); craniofacial region (11)
